Disease: Oculodigitoesophagoduodenal syndrome
Species: Homo sapiens
Database: DisGeNET, all sources
UMLS: C0796068
Class: Disease or Syndrome

Score 0.3 or more (2):
- MYCN (MYCN proto-oncogene, bHLH transcription factor)
- MIR17HG (miR-17-92a-1 cluster host gene)

Score below 0.1, mostly text-mined (4):
MYC, NES, LRATD1, MIR17
